Organism: Homo sapiens
Source: miEAA, miRBase Seed family mature

microRNAs (2):
hsa-miR-6743-5p, hsa-miR-4688

microRNA set: AGGGGCA
